# PMC2929310__F3

Organism: Homo sapiens
Source: Harmonizome dataset PFOCR Pathway Figure Associations 2023
Set type: pathway

Transcript abundance patterns in Kawasaki disease patients with IVIG resistance (Pathway Figure Optical Character Recognition, )

Genes (9):
AGER AMH ASB3 CEACAM1 CEBPE CYBA SCARB1 TNF TNFRSF9

Study: PMC2929310
Link: https://pfocr.wikipathways.org/figures/PMC2929310__F3.html
